# double-strand break repair via classical nonhomologous end joining

Organism: Gallus gallus
Source: Gene Ontology annotations
Aspect: biological process
Evidence codes: IBA biological aspect of ancestor; IEA electronic annotation

An instance of double-strand break repair via nonhomologous end joining that requires a number of factors important for V(D)J recombination, including the KU70/80 heterodimer (KU), XRCC4, ligase IV, and DNA-PKcs in mammals. It does not produce translocations (as opposed to the alternative nonhomologous end joining).

Genes annotated directly (1):
- TP53BP1 (tumor protein p53 binding protein 1): involved in, IBA; IEA

Genes annotated directly: involved in, IEA (5):
- ERCC6 (ERCC excision repair 6, chromatin remodeling factor)
- LIG4 (DNA ligase 4)
- RNF168 (ring finger protein 168)
- TOPBP1 (topoisomerase (DNA) II binding protein 1)
- UVRAG (UV radiation resistance associated)

Identifier: GO:0097680
Synonyms: canonical nonhomologous end joining
Parent terms: is a double-strand break repair via nonhomologous end joining
